SKIL
Homo sapiens, miEAA, NPInter mature

microRNAs (3):
- hsa-miR-30b-3p
- hsa-miR-19a-3p
- hsa-miR-19b-1-5p
